# alpha-catenin binding

Organism: Xenopus tropicalis
Source: Gene Ontology annotations
Aspect: molecular function
Evidence codes: IBA biological aspect of ancestor

Binding to catenin complex alpha subunit.

Genes annotated directly (3):
- ctnnb1 (catenin beta 1): enables, IBA
- jup (junction plakoglobin): enables, IBA
- vcl (vinculin): enables, IBA

Identifier: GO:0045294
Parent terms: is a protein binding
